multivesicular body membrane
Danio rerio, Gene Ontology annotations

The lipid bilayer surrounding a multivesicular body.

Identifier: GO:0032585
Synonyms: multivesicular endosome membrane; MVB membrane; MVE membrane
Parent terms: is a late endosome membrane; part of multivesicular body
Aspect: cellular component
Evidence codes: IEA electronic annotation

Genes annotated directly: located in, IEA (4):
- abcb6a (ATP binding cassette subfamily B member 6 (LAN blood group) a)
- abcb6b (ATP binding cassette subfamily B member 6 (LAN blood group) b)
- hgs (hepatocyte growth factor-regulated tyrosine kinase substrate)
- sorl1 (sortilin-related receptor, L(DLR class) A repeats containing)
